GO term: D-serine biosynthetic process
Species: Sus scrofa
Database: Gene Ontology annotations
Description: The chemical reactions and pathways resulting in the formation of D-serine, the D-enantiomer of serine, i.e. (2R)-2-amino-3-hydroxypropanoic acid. D-serine is often formed by racemization of L-serine.
Identifier: GO:0070179
Synonyms: D-serine anabolism; D-serine biosynthesis; D-serine formation; D-serine synthesis
Parent terms: is a amino acid biosynthetic process; is a non-proteinogenic amino acid biosynthetic process
Aspect: biological process
Evidence codes: IBA biological aspect of ancestor; IEA electronic annotation

Genes annotated directly (2):
- DAO (D-amino acid oxidase): involved in, IEA
- SGSM2 (small G protein signaling modulator 2): involved in, IBA; IEA
